Organism: Homo sapiens
Source: Harmonizome dataset ChEA Transcription Factor Binding Site Profiles
Set type: transcription factor binding site profile
Association: gene-transcription factor binding site profile associations from low-throughput or high-throughput transcription factor functional studies
Measurement: association by data aggregation

Genes (314):
PKM, MAP1LC3B, GOLGA1, INHBA, GSE1, ELL2, NAMPT, FEM1C, CAV1, NFKB2, BHLHE41, MTCH2, CYP1B1, TPD52, PSMD6, UTRN, BMP4, NUP58, WSB1, NOL3, PC, TFRC, NR4A2, PFKP, MGAT5,
RASSF7, KRT80, PGAM1, ZSWIM4, FOXO1, HK2, MAX, SEMA4B, PPP1R14B, IBA57, ELF3, RAPGEF6, ZNF407, CDC73, ZC3HAV1L, MRPL14, STC2, PFKFB3, CSTPP1, UBC, P4HA2, ITFG2, SLA, ITGA5, FBL,
CGA, TMEM45B, ZNF331, SPRY1, TMEM45A, ALOXE3, GRB10, EVL, POFUT4, SLC67A1-AS, MYL4, BCCIP, RIT1, ALKBH5, N4BP3, RASEF, CITED2, CHD2, EMSY, MIF, UPK1B, LRP1, RSBN1, NAV1, BACE2,
KLF10, BLCAP, EGLN3, NCOA5, NECTIN4, P2RY2, SERTAD2, ACOT6, MIDEAS, PFDN4, ANKZF1, PPP1R13L, PTPRM, FOS, UBE2V2, PRDM1, LINC01011, TFF1, VDAC1, RAB6A, AKAP10, PFKFB4, VGLL4, RUNX1, DARS1,
RAP1GAP2, FAM13A, KDM3A, JMJD6, CTDSP1, RBPJ, LINC02912, SLC31A1, SMC2, SLC2A1, DSP, KCTD15, KLRF1, C8orf58, P4HA1, CA9, CLDN14, ARRDC3, LOXL2, SNAPC1, SLC2A3, TMEM18, BHLHE40, PNPO, ENO1,
C2orf42, SLC6A19, CCNL1, SNAPC3, LPIN3, S100A10, GPI, MAPK6, VKORC1, FAM110C, ZNF19, ANGPTL4, KDM5B, UBE2E1, CRKL, PNMA2, DAB2IP, WDR5B, MICALL2, DAZL, WDR89, KCNMA1, DYNC2I1, RIPOR3, FAM162A,
PDK1, PFKL, ALDOC, NDRG1, NTHL1, UBA6, OXSM, TMEM88, PNRC1, BZW1, KDM4B, CCN6, PDGFB, TSC22D2, PTPRN, NUP210, DNASE1, FBXW7, SOS1, LDHA, MARCHF10, VRK1, QSOX1, ZNF572, ALDOA,
MTFP1, PPP1R21, SPAG4, GJA1, GADD45B, EGFR, NCOR2, AKAP12, COX20, HDHD5, LINC00242, DNAJB6, MSANTD3, TMEM183A, OTUD7B, KDM4C, GPR37L1, BCL2L2, DPT, CEP15, EVX1, ARID1B, POU2F1, SLC38A2, MAML1,
CLK3, BRK1, CUX1, WDR54, TM2D3, SEC61G, DYRK1B, PLOD2, MPI, NIBAN2, TRIM33, ST8SIA6, PKP2, CIART, AHNAK, ANKRD37, ADM, PARN, GPR135, DYNLL1, MRPS18A, MDGA2, ANO6, SAP30, SSUH2,
AGPAT5, BCAS4, GUK1, AKR1E2, GAPDH, TNS1, TRIM37, LINC00574, CLN5, PPM1D, SCD, PXDN, NOP53, GBE1, DDX50, PPP1CB, RNF126, SIAH2, SCYL1, RDH11, CLIC6, PTPRB, LONP1, EMP3, ERRFI1,
SLC37A3, GDF15, SRSF3, DNM2, IRX1, ATP9A, KXD1, SCARB1, TRAM2, TLE1, DHRS13, PPP1R3C, TPCN2, FBXO42, DAPK2, TRIOBP, PARD6B, NCOA3, MAFK, C1orf116, SLC28A1, ZNF395, RAD51B, SLC9A9, RAI14,
FNTB, DDIT4, KMT2E, CCN4, IGFBP3, GTF2IRD2B, NT5DC1, ZFAT, TMEM94, RNF19A, SUMF1, CCNG2, ZFP36L1, HTR5A, HEY1, INSIG2, SLC8A3, DAAM1, OXSR1, KLHDC4, BUD23, ODR4, NARF, C1D, DENND1A,
PPP2R1A, SLC35E1, S100P, PEDS1, MBTPS1, UNKL, RAN, INHA, MAB21L3, DHCR7, HILPDA, KRT19, MAF, HACL2

Set: HIF1A-21447827-MCF7-HUMAN
Study: PMID:21447827
